microRNA set: Col18a1
Species: Mus musculus
Database: miEAA, miRTarBase mature

microRNAs (1):
- mmu-miR-124-3p
